cellular response to flavonoid
Bos taurus, Gene Ontology annotations

Any process that results in a change in state or activity of a cell (in terms of movement, secretion, enzyme production, gene expression, etc.) as a result of a flavonoid stimulus.

Identifier: GO:1905396
Parent terms: is a cellular response to oxygen-containing compound; is a response to flavonoid
Aspect: biological process
Evidence codes: IEA electronic annotation

Genes annotated directly (1):
- IP6K2 (inositol hexakisphosphate kinase 2): involved in, IEA
